# KIAA0430

Organism: Homo sapiens
Source: miEAA, NPInter precursor

microRNAs (2):
hsa-mir-107, hsa-mir-24-1
